coronary artery endothelial cell
Homo sapiens, TISSUES (Jensen lab), knowledge channel; confidence from 1 to 5

Identifier: BTO:0004096
Parent terms: is a vascular endothelial cell; part of coronary artery
Aspect: BrendaTissueOBO

Genes annotated directly: confidence 4, UniProtKB-RC (9):
- EIF3M (eukaryotic translation initiation factor 3 subunit M)
- RPL5 (ribosomal protein L5)
- RANBP1 (RAN binding protein 1)
- MED6 (mediator complex subunit 6)
- HHIP (hedgehog interacting protein)
- ZNF419 (zinc finger protein 419)
- CDCA8 (cell division cycle associated 8)
- POGLUT2 (protein O-glucosyltransferase 2)
- PDSS1 (decaprenyl diphosphate synthase subunit 1)
